Organism: Candida parapsilosis CDC317
Source: Gene Ontology annotations
Aspect: molecular function
Evidence codes: IEA electronic annotation

Genes annotated directly (1):
- CPAR2_407110 (uncharacterized protein): enables, IEA

GO term: inositol-1,5-bisdiphosphate-2,3,4,6-tetrakisphosphate 5-diphosphatase activity
Catalysis of the reaction: 1,5-bisdiphospho-1D-myo-inositol 2,3,4,6-tetrakisphosphate + H2O = 1-diphospho-1D-myo-inositol 2,3,4,5,6-pentakisphosphate + phosphate + H+.
Identifier: GO:0052847
Parent terms: is a inositol bisdiphosphate tetrakisphosphate diphosphatase activity
